autosome
Rattus norvegicus, Gene Ontology annotations

Any chromosome other than a sex chromosome.

Identifier: GO:0030849
Parent terms: is a chromosome
Aspect: cellular component
Evidence codes: ISO sequence orthology

Genes annotated directly (3):
- Mael (maelstrom spermatogenic transposon silencer): located in, ISO
- Sin3b (SIN3 transcription regulator family member B): located in, ISO
- Sycp1 (synaptonemal complex protein 1): located in, ISO
